Gene list: PMC8490503-thnov11p9519s7.xlsx-Protein Down - Buffer Zone-Gene
Species: Homo sapiens
Database: Enrichr library Rummagene signatures
Study: PMC8490503
Set type: gene sets mined from supplementary tables of open-access papers
Resource: https://rummagene.com/

Labelled down (144):
ACADS, AGK, ALDOC, ALOX5, AMPD3, ANXA1, ANXA6, APOL1, APOL2, APOL3, APOL4, ASAH1, B4GALT1, BIN1, BIN2, CAPN2, CARMIL2, CCM2, CD14, CD22, CD4, CD48, CD5, CD6, CD7,
CD8A, CDC42SE2, CKAP4, CORO1A, COTL1, CR1, CR1L, CTSS, DENND2D, DENND4C, DHCR7, DHRS1, DOK2, DPP7, DYNLT3, ECI2, EHD3, EML4, ENO2, ENPP4, EPB41, EPHX2, EVL, GHITM, GIMAP1,
GIMAP4, GIMAP5, GIMAP8, GLIPR2, GLS, GNPDA1, GYG1, GZMK, GZMM, HARS2, HIP1R, HK1, HLA-DOB, HLA-DQA1, HLA-DQA2, HLA-DQB1, HLA-DQB2, IDS, IL16, ISG20, ITGAL, ITPR3, KDM2A, KMO, LACTB,
LGALS3BP, LSP1, LY9, MAP4K1, MGST3, MMAA, MMUT, MNDA, MS4A1, MTERF4, NAAA, NCALD, NFATC2, NIBAN1, NIPSNAP1, OCIAD2, OPTN, OXCT1, OXSM, PBXIP1, PDXK, PIP4K2A, PLCG1, PLEKHF1, PRAF2,
PRCP, PRDX5, PRKCA, PTPRC, PTPRJ, PXN, PYHIN1, RAB27A, RAB29, RASA3, REXO2, RGS10, RINT1, SCRN1, SDCBP, SEPTIN1, SERPINB9, SFXN1, SGSH, SH2D1A, SIGIRR, SIT1, SKAP1, SLC25A12, SLFN5,
SOD2, SORL1, SPCS1, STOM, SYNE1, SYNE2, TAMM41, TAP1, TAP2, TBC1D10C, TDRKH, TECPR1, THEM4, TMEM63A, TMSB4X, TPD52, TUBA4A, TYMP, ZAP70
